mesodermal cell migration (GO:0008078)
Drosophila melanogaster, FlyEnrichr library GO Biological Process GeneRIF

Set type: genes linked to the term through PubMed papers that mention both

Genes (16):
14-3-3epsilon, bnl, Cadps, dlp, Dscam1, fog, Ggamma1, Gprk2, HLH54F, mys, org-1, pyr, shf, ths, trn, twi
